# alpha-1,4-glucosidase activity

Organism: Homo sapiens
Source: Gene Ontology annotations
Aspect: molecular function
Evidence codes: EXP inferred from experiment; IBA biological aspect of ancestor; IDA direct assay; IEA electronic annotation; NAS non-traceable author statement

Catalysis of the hydrolysis of terminal, non-reducing alpha-(1->4)-linked alpha-D-glucose residues with release of alpha-D-glucose.

Genes annotated directly (5):
- GAA (alpha glucosidase): enables, EXP PMID:18429042; EXP PMID:1856189; IDA PMID:24417; IDA PMID:29061980; 4 more
- GANC (glucosidase alpha, neutral C): enables, NAS PMID:12370436; IEA; IBA
- MGAM (maltase-glucoamylase): enables, EXP PMID:12547908; IDA PMID:18036614; EXP PMID:18356321; IDA PMID:22058037; 3 more
- MGAM2 (maltase-glucoamylase 2 (putative)): enables, IBA
- SI (sucrase-isomaltase): enables, IDA PMID:20356844; IBA; IEA

Identifier: GO:0004558
Parent terms: is a alpha-glucosidase activity
